Organism: Mus musculus
Source: Enrichr library Allen Brain Atlas
Set type: genes expressed above or below the brain average in a brain structure
Resource: http://www.brain-map.org/

Up-regulated or higher (301):
Selplg, Ppp1ca, Prpf39, Fbxo45, KIAA1462, Ngef, Igsf21, Hexb, Ptprg, Hspa1l, Fbf1, Fsd2, Cav2, ZNF446, Camk1, Necab2, Gnb4, Phactr1, Pcsk5, Thra, Tmem40, Clk2, Akap1, Gnao1, Rgs20,
Nanos2, Scn11a, P4ha1, Actr2, Gnal, Rpl21, Rps6ka4, Rgs9, Ppp6c, Bbip1, Adcy5, Bmp3, Wnt11, Cwh43, Itga2b, Siglecg, Aco1, Disc1, Casp3, Padi3, Epha7, Nfya, Slc25a14, Fancg, Arhgdia,
Acy1, Chl1, Gpd2, B3galt2, Slc39a11, Cacna1b, Taf1a, Slc17a4, Adam10, Nmt2, Lsm14b, Pkn1, Pole2, Slc68a1, Pdrg1, Pitx3, Ppp1r7, Elk3, Cap1, Nr0b1, Cpped1, Gng2, Tfec, Rom1, Speg,
Opn1sw, Actl6b, Lxn, Gpr155, Polr1d, Tomm70a, Galnt2, Dach1, Epn2, Afg1l, Thoc3, Acvr1c, Pde6d, Dlgap3, Slc10a7, Hic1, Cyld, Tas2r131, Brd7, Zfp697, Eipr1, Cckbr, Ddost, Rars2, Galk2,
Hgf, Slc9a4, Tmem247, Atpsckmt, Dgkb, Clspn, Mxd4, Ebna1bp2, Gpr88, Emid1, Cpb2, St14, Dkk2, Rnf138, Ankra2, ZNF777, Cyp8b1, Pdlim1, Gmeb1, Kremen1, Ppp2cb, Tpd52, Adora2b, Stk26, Lmo7,
Zswim6, Grpr, Ppp2r2a, Ocrl, Zbtb10, Strn, Rasd2, Ptx3, Ntrk3, Rab43, Lpl, Adrb1, Hmgcr, Pcif1, Egfl8, Tctn3, Gpr6, Pdgfc, Mapk7, Tfdp1, Ntm, Ube2q1, Gprin3, Aacs, Dusp3,
Ccn3, Cenpt, Ap3s1, C12ORF71, Armc8, Ascl2, Pde1a, Rarb, Vamp2, Zfp366, Chrm4, Rxrg, Rabif, Fam120c, Pnrc1, Fam76a, Atoh8, Ppp1r15b, Lins1, Cops8, Man2b1, Tacr1, SLC22A24, Lingo3, Pth2r,
Ercc4, Lrrk2, Cd19, Hipk4, Frzb, Fam120a, Mpdu1, Insig2, Slc37a2, Atxn1, Cdipt, Cpsf3, Mrpl44, Ivns1abp, Cables1, C10ORF90, Zfp281, Kctd11, Ccn2, Nudt14, Sdk1, Lrriq1, Gipc1, Fli1, Col23a1,
Csnk2a1, Chmp1b, Gal3st3, Slc30a7, Cdo1, B4galt3, Prkci, Kazn, MORC2, Jdp2, B3gnt2, Lrfn2, Hoxc11, Bmp4, Mindy4, Ift56, Ints7, Adora2a, Slc30a4, Rnf167, Ptgs1, Arf3, C5ORF52, Slitrk5, C12ORF66,
Egr4, Txndc15, Cs, Stom, Rasgrp2, Ric8b, Polr2k, Tmem120b, Gpr83, Cask, Oprk1, Drd1, Islr2, Amfr, Rcan1, Pibf1, Pik3r5, Cacnb1, Akirin1, Psph, Drd2, Cd4, Catsperb, Gbp5, Arhgef2,
Rcvrn, Dus4l, Amz1, Zfp346, Mical1, Fcer2a, Serpina9, C10ORF54, Lancl2, Rps6ka5, Lcmt1, Pde7b, Htr2a, Gcnt2, Melk, Hmbs, Xkr7, Plk4, Prss12, Brpf3, Irx6, Fat1, Mmadhc, Cox6b2, Samd7,
Ccdc80, Tyrobp, Cnot7, Lag3, Ccdc54, Btla, Luzp2, Cdc34, Negr1, Dab2ip, Klhl26, Ablim2, Ppan, Kcnk2, Kctd10, Dolpp1, Wrap53, Adcy6, Hs3st2, Gimap8, St3gal1, Gas2l3, MGC50722, Tmem11, Samd4b,
Riox2

Down-regulated or lower (300):
C16ORF13, Hcn4, Iqcf5, Capn2, Lsamp, Sytl3, C17ORF53, Cxcl5, Slc4a9, Kat5, Coq7, CSHL1, Pcdhb2, Bicc1, Ptger1, Ankrd55, Ephb3, Tespa1, Tspan4, Or51e1, Lgals3bp, Wbp2nl, Mex3c, Hhat, Tom1l1,
Mc3r, Chpt1, Tnfsf13b, Osbpl7, Pnma3, Cmtm8, Slc39a13, Plekha8, Pals1, Ndufc1, Fzd6, Rab38, Tspan8, Cdr2l, Pank2, Csrp2, Pigt, Uap1l1, Adam11, Cwf19l2, C16ORF52, Slc11a2, Alpk3, Il17rc, Slc39a14,
Fam170b, Hcrtr1, Gpc4, Plin3, TRIM6-TRIM34, Mrps11, Sox13, Fermt3, Slc4a8, Fbxl13, Itih3, Tstd1, Aif1, P2rx5, Plcxd2, Ldlr, Anxa1, Zic5, Qrsl1, Slc16a3, Shh, Tmem145, Atp13a4, Idh2, Nr2e3,
Maoa, Ccl25, Met, Glra1, Lztfl1, Pias3, Klk6, Sgcg, Sdsl, Mpzl3, Zfp423, Dbx1, Tektl1, Mogat1, Upk3b, Arhgap12, Kctd8, Krt81, Hemgn, Tmx1, Pld1, Mavs, Rubcnl, Agtrap, Phospho2,
Cebpg, Odf4, Kcng4, Lhx5, Ntn4, Stat3, Prom2, Phldb2, Itga3, Auh, Dlec1, Tjp3, Dennd1b, Haus4, Adipor2, B3gat3, Il6st, Ccne2, Fchsd2, Il17rb, Slc34a1, Glud1, Eif1b, Fgf17, Ndufa1,
Ahcyl2, Taf9b, Map3k1, Apeh, Vamp1, Dkk4, Wdr31, Lsm5, Crppa, Tex11, Itga8, Hapln2, Col15a1, Pon2, Yars1, Pcyt1a, Dydc2, Cd3g, Plg, Upf2, Dock7, Lcn9, Hepacam, Prpsap2, Plcd1,
Col4a5, Slc1a7, Wnt2b, C21ORF62, Ltc4s, Tpra1, Slc13a3, Gemin7, Crlf2, Stard9, Ccdc120, Ccdc61, Nol7, Prkra, Cyp27a1, C20ORF196, Sparc, Tpcn2, Crygn, Notch2, Phf20, Vwce, Ddo, Laptm4a, Tead1,
ZNF566, Zfp30, Akap12, Spast, Tmem225, Gpr183, Shc1, Or51s1, Tmem106c, Cdh3, Marco, Grk4, ZNF559-ZNF177, Mkrn2, Ttc38, Cd151, Tubb1, Pld5, Tspan12, Txlng, Wnt6, Slc38a2, Nrbp1, Cubn, Noxo1,
Glb1l3, Kntc1, Mier1, Slc25a15, Spsb2, Kcna10, Pou2af3, Acadl, Pla2g12a, Nkain4, Ttc4, Naglu, Mettl21a, Slc29a4, Atp7b, Paqr6, Srebf1, Mcm8, Tmco1, Tlr7, Agtr2, Serpind1, Efemp2, Pdgfd, Rab20,
Adcy7, Fancc, Dennd4b, Serp1, Adgrv1, Mapk15, Or1m1, C1ql2, Crebl2, Serpinf1, Kcnj8, Kctd5, Icmt, Arhgef40, Avp, Zbtb49, Scn7a, Palb2, Riok1, Pappa2, Gcsh, Mitd1, Aicda, TAS2R13, Pmp22,
Jund, Nfyc, Rttn, Thsd4, Prss58, Rassf4, Or4c3, Rhoc, Parva, Acsm4, Vav1, Itga2, Pdik1l, Msto1, Mtm1, Galm, Hjurp, Cldn4, Slc38a1, G6pdx, Smarcd2, Nrg4, Tie1, Gjb6, Cfh,
Iqsec1, Caprin2, Tsc22d3, Depdc7, P2ry1, Prrx2, Prr5l, Ccnd3, Hvcn1, Ctif, Pilra, Spag4, Usp40, Chtf18, Anxa5, Ces4a, Glrx5, Snx22, Slc4a2, C3ORF20, Mtss1, Steap2, Sall4, Lrig1, Zcrb1

Set: Endopiriform nucleus
